SCP2 (Homo sapiens): relations recorded in curated interaction databases

SCP2 interacts with ACAA1 (BioGRID) [PMID 22939629]; ACAA2 (BioGRID) [PMID 31536960]; ACO2 (BioGRID) [PMID 31536960]; ACOX1 (HPRD) [PMID 10856712]; AGPS (BioGRID) [PMID 22939629, 34079125]; BPNT1 (HPRD) [PMID 10856712]; BRD2 (BioGRID) [PMID 30554943]; CACNA1A (IntAct/BioGRID) [PMID 21078624]; CASP6 (IntAct) [PMID 32814053]; CAT (IntAct/BioGRID) [PMID 29568061]; CAV1 (IntAct/BioGRID/HPRD) [PMID 15182174]; CEP63 (IntAct) [PMID 35709258]; CREB3 (IntAct/BioGRID) [PMID 21516116, 31515488]; DDI1 (BioGRID) [PMID 33961781]; ECI2 (BioGRID) [PMID 22939629]; EHHADH (HPRD) [PMID 10856712]; ELAVL1 (BioGRID) [PMID 19322201]; EPB41 (IntAct) [PMID 17353931]; HIP1 (IntAct) [PMID 32814053]; HMGCS1 (BioGRID) [PMID 26344197]; HNRNPL (BioGRID) [PMID 28611215]; HRAS (IntAct) [PMID 34591642]; HSD17B4 (IntAct/BioGRID) [PMID 22939629, 30021884]; HSPA8 (BioGRID) [PMID 32687490]; IDH2 (BioGRID) [PMID 31536960].
SCP2 interacts with IDH3G (BioGRID) [PMID 22939629]; ITSN1 (IntAct/BioGRID) [PMID 32203420]; LAMP2 (IntAct) [PMID 32814053]; MED20 (IntAct/BioGRID) [PMID 25281560]; MPLKIP (BioGRID) [PMID 22939629]; MRPS28 (BioGRID) [PMID 22939629]; MRRF (BioGRID) [PMID 22939629]; MYO5A (IntAct/BioGRID) [PMID 26186194, 28514442, 33961781]; MYO5C (IntAct/BioGRID) [PMID 26186194, 28514442]; NDUFA7 (BioGRID) [PMID 22939629]; OGT (BioGRID) [PMID 32994395]; PDHA1 (IntAct/BioGRID) [PMID 29128334]; PDRG1 (BioGRID) [PMID 26186194, 33961781]; PEX14 (IntAct/BioGRID) [PMID 20531392, 34079125]; PEX5 (BioGRID) [PMID 20178365]; PITPNA (BioGRID) [PMID 15182174]; POLR1A (BioGRID) [PMID 26186194]; PRKCA (BioGRID) [PMID 33961781]; PRKN (BioGRID) [PMID 35256949]; PRPF40A (IntAct) [PMID 32814053]; PSAT1 (BioGRID) [PMID 35831314]; RAB31 (BioGRID) [PMID 22939629]; RAB8A (BioGRID) [PMID 22939629]; RAN (IntAct) [PMID 32814053]; RBMS1 (BioGRID) [PMID 22939629].
SCP2 interacts with RRBP1 (BioGRID) [PMID 22939629]; SCO2 (BioGRID) [PMID 22939629]; SEPTIN9 (BioGRID) [PMID 22939629]; SF1 (IntAct) [PMID 26420826]; SFPQ (BioGRID) [PMID 35831314]; SRRM2 (BioGRID) [PMID 22939629]; STX7 (BioGRID) [PMID 22939629]; SUGP1 (BioGRID) [PMID 22939629]; TBL2 (BioGRID) [PMID 22939629]; TIMM44 (BioGRID) [PMID 22939629]; TMOD1 (BioGRID) [PMID 33961781]; TP53 (BioGRID) [PMID 32807901]; TRIM67 (BioGRID) [PMID 36215168]; TRIP13 (IntAct/BioGRID) [PMID 21516116, 25416956]; TUBA8 (HPRD) [PMID 10856712]; TYSND1 (IntAct) [PMID 22002062]; UBE2O (BioGRID) [PMID 36273042]; UBL4A (BioGRID) [PMID 22939629]; URB2 (IntAct/BioGRID) [PMID 30021884]; URI1 (IntAct/BioGRID) [PMID 26186194, 28514442, 33961781]; UXT (BioGRID) [PMID 26186194]; VDAC2 (BioGRID) [PMID 22939629]; VDAC3 (BioGRID) [PMID 22939629]; VWA8 (BioGRID) [PMID 32877691]; ZRANB1 (BioGRID) [PMID 35944360].